Organism: Homo sapiens
Source: Probes & Drugs

Targets (4):
- OPRD1 (opioid receptor delta 1): cellular pActivity 5.56
- OPRK1 (opioid receptor kappa 1): cellular pActivity 5.83
- OPRL1 (opioid related nociceptin receptor 1): cellular pActivity 7.14
- OPRM1 (opioid receptor mu 1): cellular pActivity 5.78

Compound: PD179493
